Organism: Homo sapiens
Source: miEAA, miRWalk GO mature

microRNAs (14):
hsa-miR-124-3p, hsa-miR-155-5p, hsa-miR-193b-3p, hsa-miR-222-3p, hsa-miR-24-3p, hsa-miR-26b-5p, hsa-miR-30a-3p, hsa-miR-30a-5p, hsa-miR-30c-5p, hsa-miR-31-5p, hsa-miR-342-3p, hsa-miR-484, hsa-miR-7-5p, hsa-miR-92a-3p

microRNA set: GO0000178 exosome rnase complex
